Organism: Homo sapiens
Source: Orphanet rare diseases and associated genes

Associated genes (1):
- SCN4A (sodium voltage-gated channel alpha subunit 4): disease-causing germline mutation(s), PMID:8058156

Disease: Acetazolamide-responsive myotonia
A form of potassium-aggravated myotonia (PAM) which shows dramatic improvement with the use of acetazolamide (ACZ).
Identifier: ORPHA:99736
Parent terms: is a Potassium-aggravated myotonia
